Relations of Homo sapiens GP6 in curated interaction databases, through Pathway Commons

GP6 interacts with APEX1 (BioGRID) [PMID 28986522]; BTK (IntAct/DIP) [PMID 19940238]; CALM1 (BioGRID) [PMID 12594225, 20946164]; CALM2 (IntAct/BioGRID) [PMID 12594225, 20946164]; CALM3 (BioGRID) [PMID 12594225, 20946164]; CRKL (IntAct/DIP) [PMID 19940238]; FCER1G (IntAct/BioGRID) [PMID 9280292, 12594225]; FYN (IntAct/DIP/BioGRID) [PMID 1715582, 11943772, 19940238]; H3-4 (IntAct/BioGRID) [PMID 30021884]; HCK (IntAct/DIP) [PMID 19940238]; ITSN1 (IntAct/DIP) [PMID 19940238]; LYN (IntAct/DIP/BioGRID) [PMID 1715582, 11943772, 12594225, 19940238, 20946164]; NCF1 (BioGRID) [PMID 20946164]; PTK2B (BioGRID) [PMID 20946164]; TGFB1I1 (BioGRID) [PMID 20946164]; TRAF4 (BioGRID) [PMID 20946164]; YES1 (IntAct/DIP) [PMID 1715582, 19940238].